# mRNA binding (GO:0003729)

Organism: Caenorhabditis elegans
Source: WormEnrichr library GO Molecular Function AutoRIF
Set type: genes linked to the term through PubMed papers that mention both

Genes (45):
acr-19, ain-1, ain-2, brap-2, brc-1, cdk-1, cpb-1, cpb-3, dmd-3, emb-4, exc-7, fbf-2, fog-1, fog-2, fog-3, fox-1, fust-1, gld-1, gld-2, glh-1, hrde-1, lig-4, lin-41, mab-10, mab-3,
mec-8, meg-1, mls-1, mrpl-36, oma-1, oma-2, pmk-1, puf-8, raga-1, rpm-1, rsks-1, sfa-1, skn-1, smu-2, spe-42, spe-9, spn-4, sygl-1, tra-2, unc-52
